Organism: Mus musculus
Source: UniBind robust binding sites (part 4 of 5)
Method: ChIP-seq peaks with a well-placed motif match, within 1000 bases of a transcription start site; from most of the collection's experiments

Genes with a site, most supported first, continued:
Neurl2 Pltp Ncoa3 Gm11464 Znfx1 Zfas1 Gm25878 ENSMUSG00000098430 Aurka Cstf1 Adrm1 Tpd52l2 Polr3k Zbtb10 Impa1 Ect2 1700125G22Rik Dnajc19 Atp11b Exosc9 Foxo1 Exosc8 Alg5 Gm26850 Gm37193
Golim4 Gm37256 Ppid Etfdh 4930579G24Rik Tlr2 Fcrl2 Etv3 Gm55835 S100a13 S100a1 ENSMUSG00000104135 ENSMUSG00000105610 ENSMUSG00000074398 Bcl9 Trim45 Gm42941 Gm43066 Gm10964 Magi3 ENSMUSG00000104973 Ovgp1 Atxn7l2 Taf13 Rtca
ENSMUSG00000106439 ENSMUSG00000105396 Gm24728 Selenof Hs2st1 Gm40182 Otud6b ENSMUSG00000084408 ENSMUSG00000078772 Gm26049 Dctn3 Fancg Gba2 Rgp1 Zbtb5 Trmt10b Slc25a51 Aldh1b1 Gm568 n-R5s185 ENSMUSG00000084624 Jak1 Lrrc42 Ift25 Gm24045
Atpaf1 Kdm4a Ebna1bp2 Cfap57 Gm37817 Pabpc4 ENSMUSG00000087307 Oscp1 Zscan20 Pum1 Snora73a Snhg3 Ahdc1 Wdtc1 Pdik1l Mtfr1l Rcan3 Gm24362 Kdm1a Zbtb17 Efhd2 Gm29367 4930455G09Rik Zfp984 Gm20707
Clcn6 Ints11 Cptp Cdk6 Fam133b Gm43017 Ptpn12 Fam185a Ccdc146 ENSMUSG00000095205 Nup42 Abcb8 Rbm33 Ube3c Gm43386 Tmem214 Emilin1 Khk Gm9924 ENSMUSG00000107142 Ctbp1 Poln Haus3 Gm42507 Zbtb49
Lyar Qdpr Ppargc1a 9230114K14Rik Rbpj Pgcka1 Rell1 N4bp2 ENSMUSG00000106768 Gm43343 Gm43795 Rufy3 Gm19619 ENSMUSG00000088949 Gm43148 Gm15777 Cds1 Cdc7 Gm42797 Ung Mmab Mvk Gm57857 ENSMUSG00000081282 Mir8115
Zcchc8 Abcb9 Tmem120a Cnpy4 Taf6 C130050O18Rik Brat1 Ap5z1 Actb Daglb Mtif3 Gm15409 ENSMUSG00000108207 Alox5ap Mios Glcci1 Gm17172 Smkr-ps Cep41 Fmc1 Mkrn1 Gm10244 8030453O22Rik Adck2 Zfp777
Snx10 ENSMUSG00000087670 Avl9 Vmn1r8 Vmn1r21 Gm25436 Igkv14-111 Gm44172 Rpn1 Abtb1 Nr2c2 Lrig1 AY512915 Gm44065 Itpr1 Rad18 Brpf1 Gm43935 Gm43912 Tamm41 Clec4d Olr1 Klra17 Borcs5 Arhgdib
Sinhcaf Gm44151 Tsen34 Mboat7 U2af2 Rasl2-9 Trim28 Zfp235 ENSMUSG00000087371 Zfp60 Zfp59 Gm10648 Ggn Zfp146 Gm5113 Cox7a1 Alkbh6 Gm44662 Zfp175 Trpm4 ENSMUSG00000110350 Zdhhc13 Gm2788 ENSMUSG00000108950 Gm44937
Ube3a Mkrn3 Gm44752 ENSMUSG00000069196 Klhl25 Sema4b Il16 Gm45222 Prcp Gm15413 Gm44633 Gdpd5 Numa1 ENSMUSG00000098399 Lmo1 Bmal1 Pik3c2a ENSMUSG00000108461 Smg1 4930583K01Rik Vps35l ENSMUSG00000108979 Thumpd1 Ndufab1 Il21r
Rabep2 Sephs2 Gm44729 Gm21974 Vkorc1 Plekha1 ENSMUSG00000086108 Pstk ENSMUSG00000110115 Ccnd1 Mcoln1 Stxbp2 Fbxo25 Tm2d2 Plekha2 ENSMUSG00000110148 Lsm1 Bag4 Pofut3 Tusc3 Cenpu Cdkn2aip E030037K01Rik ENSMUSG00000110289 ENSMUSG00000109797
Cbr4 Psd3 Zfp781a Cope Ddx49 Ell Mpv17l2 Mast3 Pgls ENSMUSG00000110685 Zfp617 Zfp961 Smad1 Smarca5 Scoc Ndufb7 Samd1 Brme1 Cc2d1a Zswim4 Get3 4930513N10Rik Nob1 Hp Nudt7
Clec3a ENSMUSG00000090217 1700030J22Rik Mlycd Cdk10 Gm26397 Gm10719 Ilf3 Carm1 Ccdc159 Tmem205 Ecsit Gm48796 4930581F22Rik Zfp202 Cenatac A830035O19Rik Sik3 Acat1 Dmxl2 Nptn ENSMUSG00000094201 Hacd3 Spg21 Ice2
Mapk6 4933433G15Rik Elovl5 Gm47620 Snhg5 Bcl2a1a ENSMUSG00000111666 Dipk2a ENSMUSG00000056418 Gm50488 ENSMUSG00000101615 ENSMUSG00000102097 Mrps22 Inka1 Impdh2 Trex1 Smarcc1 Scap 4930520O04Rik Gm33460 Acvr2b Higd1a ENSMUSG00000111079 Rbmx2 ENSMUSG00000087365
Pola1 Mir223 Gm14813 Efnb1 Pdzd11 Kif4 Taf1 Jpx ENSMUSG00000099189 Chmp1b2 Tent5d Timm8a1 Tceal9 Gm8534 Acot9 Bmx Tlr7 Rrs1 Paqr8 6720483E21Rik Fam168b ENSMUSG00000102231 Gm16152 Map4k4 Il1r2
Poglut2 Bivm Coq10b ENSMUSG00000103030 Aox1 Stradb Trak2 Bmpr2 Acadl Lancl1 Gm28112 Mreg ENSMUSG00000094050 Cnppd1 Retreg2 Gmppa Nucleolin ENSMUSG00000073627 Gigyf2 Gm15373 Ugt1a6b 1700067G17Rik Pask Ppp1r7 Gm28536
Thap4 Atg4b Gm7967 Marco Mgat5 Gm37368 Adipor1 Gm4258 ENSMUSG00000102822 Ivns1abp ENSMUSG00000100954 1700025G04Rik 4930452N14Rik 4930532M18Rik Soat1 Abl2 ENSMUSG00000087093 Tnfsf4 Gm6345 ENSMUSG00000099119 Ly9 Vangl2 Dusp23 Ifi214 Gm26801
Gm38169 Srp9 Eprs1 ENSMUSG00000097261 Atf3 ENSMUSG00000094131 Ipcef1 Nup43 Sash1 Phactr2 Gm48843 Gm47770 Gm20655 Reps1 ENSMUSG00000096977 Rnf146 Gm30698 Nt5dc1 Rev3l Traf3ip2os1 Hace1 Gopc Gm47580 Duxf3 P4ha1
Gm28447 Sar1a ENSMUSG00000112581 ENSMUSG00000088674 Gm32255 Ddt Pfkl Gatd3a ENSMUSG00000064317 ENSMUSG00000112224 Bsg Polrmt Uqcr11 Oaz1 Thop1 Mir5615-1 Tektip1 Gm47697 Zfp873 Ccdc38 Atp2b1 Gm48768 ENSMUSG00000096586 Frs2 Xpot
Rxylt1 Dtx3 F420014N23Rik Shmt2 Baz2a Gls2 Tmem198b Patz1 Gm11944 Sf3a1 Ccdc157 Fignl1 Gm12057 ENSMUSG00000065889 Chac2 Nudcd2 Hmmr Il12b Gm16170 9930111J21Rik2 Maml1 Hnrnpab Skp1 Vdac1 Aff4
Gdf9 Ccdc69 Gm2a 2310033P09Rik ENSMUSG00000072898 Zkscan17 4933439C10Rik 4930412M03Rik Mir5100 Grap ENSMUSG00000087058 Kdm6b Tnfsfm13 Tnfsf12 Mir6924 Mgl2 Pld2 ENSMUSG00000072768 C1qbp Tax1bp3 Emc6 Cluh Tsr1 Sgsm2 Mir132
Mir212 1700016P03Rik Eral1 Fam222b Lig3 Gm11423 Ccl5 Tubd1 Rps6kb1 Gm11479 Trim37 Gm11491 ENSMUSG00000098641 ENSMUSG00000104896 Mks1 Akap1 Gm11496 Mmd Xylt2 Gm11542 Ube2z Stard3 1700003D09Rik Retreg3 Tubg1
Ezh1 Etv4 Arf2 Gm11706 Pitpnc1 Cd300lb Jpt1 Mif4gd Sec14l1 Tmc8 Gm11747 Mir1932 Slc25a10 Dcxr Fn3krp Dnajc27 E2f6 Pdia6 Gm48100 Gm24922 Gm16267 Snx13 Ralgapa1 ENSMUSG00000046747 ENSMUSG00000092949
Mbip Gm47556 Daam1 Zbtb1 Zbtb25 Fut8 ENSMUSG00000112150 Gphn Gm48226 ENSMUSG00000097729 Acot2 Tgfb3 Gm48008 Gstz1 Pomt2 Gm48873 Ppp4r3a D130020L05Rik Itpk1 Dicer1 Traf3 Tnfaip2 5033406O09Rik ENSMUSG00000094075 Zkscan4
H2bc15 H2bc22 H2ac22 ENSMUSG00000106281 Gm11292 H4c8 Gm11335 Trim38 Cmah ENSMUSG00000084788 Gm17083 Gm48703 Rpp40 Ly86 Rreb1 Tmem14c Gm48570 ENSMUSG00000085759 ENSMUSG00000113553 Ninj1 Cks2 Gm48623 ENSMUSG00000080454 B4galt7 Gm47603
Slc71a2 Krabd5 4930525G20Rik Lysmd3 Polr3g Mblac2 Ccnh Gm18134 Rnf180 Lrrc70 Mocs2 Gm18945 Paip1 Plau Slmap Uqcc5 Capn7 Gm17940 Txndc16 Gpr137c Gnpnat1 Gm37194 Cdh24 Gm17606 Bcl2l2
Gm20521 ENSMUSG00000100162 Dcaf11 ENSMUSG00000053588 Sacs Rhobtb2 Bin3 Gm4240 Akap11 Gm49009 Spry2 Mir17hg Tgds Rictor Rai14 4930556M19Rik 1810049J17Rik ENSMUSG00000115641 Mtdh Stk3 Fbxo43 ENSMUSG00000115547 Gm2267 Zhx2 Tbc1d31
Gm19510 ENSMUSG00000100880 ENSMUSG00000101132 Top1mt Ccdc166 Lrrc14 Recql4 Zfp647 Gm26329 Gm49510 Cenpm 5031439G07Rik Tubgcp6 Ppp6r2 Sbf1 Slc38a1 Drc2 Troap Gm34284 Cers5 Calcoco1 Hmox2 Glyr1 Ubn1 Rmi2
ENSMUSG00000093897 Txndc11 Parn Gm49517 Gm49644 Rimbp3 Tmem191 P2rx6 Lrrc74b Tango2 Abcc5 Magef1 Tnk2 Fyttd1 Lrch3 ENSMUSG00000079595 Zbtb20 Plcxd2 Cd47 Cpox Nrip1 Gm37311 ENSMUSG00000084746 Mir155hg Gm49907
Dynlt1c Ezr Map3k4 4732491K20Rik Zfp53 Jpt2 Ift140 Cramp1 Haghl Smim29 ENSMUSG00000116884 Rps10 ENSMUSG00000087387 Gm49804 Fgd2 Ndufv3 ENSMUSG00000093323 Hsf2bp Slc39a7 Rxrb Gm20427 H2-DMa Btnl2 Rnf5 Hspa1l
Hspa1a Ddah2 D17H6S53E Gm20522 Ppp1r18 ENSMUSG00000087443 Rpp21 Or5v1 Or5v1b Crisp3 Tnfrsf21 Runx2 Aars2 Gm25008 Trerf1 Rftn1 Pot1b Zfp119a Mydgf Mir6977 Lonp1 Gm49881 Rasgrp3 Qpct Cdc42ep3
Cyp1b1 Thumpd2 ENSMUSG00000117361 Ppp1r21 Cul2 Bambi ENSMUSG00000117573 Zfp397 Stard4 Apc Pfdn1 Gm53048 Fchsd1 Gm50397 Dtwd2 Gm16283 Prrc1 Gm50246 4930503L19Rik Stard6 Adnp2 Gm30889 Gm50416 Cdk2ap2 Actn3
Zdhhc24 Rin1 Fosl1 Ap5b1 Rnaseh2c Mrpl49 Fau Naa40 Taf6l Zbtb3 Snora57 1810009A15Rik Mir5136 Gm49416 Ganab B3gat3 Vps37c Tmem132a Gnaq ENSMUSG00000118047 Gm20616 Spata6l Rcl1 Minpp1 Gm54639
Lipa Gm50112 Kif11 Zdhhc16 Exosc1 4833438C02Rik Arl3 Sfxn2 Gsto1 Xpnpep1 Dennd10 Sfxn4 Suv39h2 ENSMUSG00000087485 Gm13291 ENSMUSG00000103321 Rbm17 Il2ra ENSMUSG00000080801 Mir511 Mir7655 Il36a Pmpca Entr1 Gm13358
Rpl7a Gm23969 Odf2 Exosc2 Pomt1 ENSMUSG00000086216 Bbln Pip5kl1 ENSMUSG00000075405 Ttll11 ENSMUSG00000085201 Gm13467 Epc2 ENSMUSG00000087518 Gm13641 Mtx2 Plekha3 4930440I19Rik Selenoh Or4c123 Qser1 Kif18a Ccdc34 Srp14 Chp1
Exd1 Mga Stard7 ENSMUSG00000103957 Il1a Gm25703 Ddrgk1 Crls1 Gm14104 Jag1 Snx5 Mgme1 Cd93 Plagl2 Chmp4b Eif2s2 Ergic3 6430550D23Rik Phf20 Gm37790 Top1 Tox2 Slc35h1 Arfgef2 B4galt5
A530013C23Rik Osbpl2 Slco4a1 Gmeb2 ENSMUSG00000084033 Lrrcc1 Eif5a2 1700112D23Rik Gpr160 Phc3 Skil Fxr1 Gm43077 Dcun1d1 Bbs12 1700017G19Rik Hspa4l Larp1b Pgrmc2 Jade1 Gm30074 Spart Tsc22d2 Miso1 Gmps
Lxn Ppm1l Hdgf Nes Smg5 Rit1 Gm17146 ENSMUSG00000104333 Fdps Clk2 Rps27 Chtop S100a4 Gm43774 BC028528 Lix1l Gm22581 Gm42783 Pde4dip Bcas2 Olfml3 Tafa3 2010016I18Rik Or11i1 Gm43097
Vav3 Prmt6 Slc72a1 Rwdd3 Sec24b Gm43445 ENSMUSG00000105698 2210414B05Rik ENSMUSG00000055216 Chchd7 Ubxn2b Gm11827 Gm11876 Fbxl4 ENSMUSG00000082649 Nfx1 Vcp ENSMUSG00000096974 Tesk1 Cd72 Glipr2 Ccdc180 Stx17 Megf9 Gm25899
Mtap Cdkn2b Tusc1 Fggy Dock7 Leprot Gm17662 Plpp3 Cyb5rl Mrpl37 Atp6v0b Svbp P3h1 AU022252 Ybx1 Exo5 Ppie Ndufs5 Gm25323 Zmym1 Fam167b Kpna6 Taf12 Rcc1 Map3k6
Hmgn2 Maco1 Tmem50a Rsrp1 Ece1 Hp1bp3 Pla2g2e Sdhb Pgd Ube4b Vamp3 AW011738 ENSMUSG00000093159 Steap4 ENSMUSG00000105068 Gm43215 Gm43214 Napepld Slc4a2 Wdr86 Paxip1 Tyms Ift172 Gm10463 Depdc5
Letm1 Mrfap1 Gm43183 Lap3 Ugdh Apbb2 Guf1 Gm43815 Gm24524 Hnrnpdl Gpat3 ENSMUSG00000087611 Gm26519 Mtf2 Gm15446 Gm42596 Gm43246 2210016L21Rik Gcn1 Suds3 ENSMUSG00000086047 Acad12 Setd1b Cdk2ap1 Rilpl2
Mrps17 Sumf2 Crcp Kctd7 Gtf2i Styxl1 Mdh2 Vgf Nyap1 Pilra Lamtor4 Zfp68 Gm42815 Sun1 Chlsn Fbxl18 Tecpr1 Gm43267 Gm43563 Arpc1a ENSMUSG00000106899 B3glct Tmem168 Ndufa5 Asb15
Gm1401 Wdr91 Dennd11 Clec5a Gm44284 Gm25283 Repin1 Gm44965 Zfp775 9130019P16Rik Smarcad1 Gadd45a E230016M11Rik Gm44130 Mogs Paip2b Zfp638 Exoc6b Spr-ps1 Pcyox1 Aplf E230015B07Rik Kbtbd12 Gm15612 Tpra1
Uba3 Mitf Setd5 Gt(ROSA)26Sor Fbxl14 Hdhd5 Gm44260 M6pr Pex5 Lpar5 Akap3 Klrb1c Gm15987 ENSMUSG00000098359 Gm44000 Gm47861 Dera Tuba3b Ppfibp1 ENSMUSG00000107985 Oscar Rdh13 Zfp667 Zfp418 Ube2m
C5ar1 Dact3 9330104G04Rik Ppp5c ENSMUSG00000108807 Itpkc Supt5 Nccrp1 E130208F15Rik ENSMUSG00000109467 Etv2 Garre1 Pepd Cebpa Cep89 Faap24 Zfp939 ENSMUSG00000046372 2610021A01Rik Zfp788 Gm44818 Zfp819 Prr12 Dhdh Kdelr1
Sergef ENSMUSG00000109203 Tm2d3 Lrrk1 Aen Mfge8 Tm6sf1 Gm45014 Fzd4 Usp35 Kctd21 Thap12 ENSMUSG00000086477 Arrb1 Neu3 Arhgef17 ENSMUSG00000083121 Atg16l2 Tmem9b 4930431P19Rik Gm23100 Cyp2r1 Slc68a2 Cdr2 Lcmt1
Il4ra Spns1 Coro1a Zfp764l1 Stx4a Fam53b Dock1 Adam8 Ifitm1 Tollip Mob2 Tnfrsf23 Gm16180 Fcor Gm39121 Elavl1 Ankrd10 Mir7238 Slc9d1 Dcun1d2 ENSMUSG00000107742 Atp7b Alg11 Plat Ddhd2
Gm17484 Leprotl1 Slc7a2 Vegfc Spcs3 ENSMUSG00000045746 Zfp930 Zfp963 Gm20422 Tmem161a Jund Use1 Tmem221 Eps15l1 Gm45779 Gm45602 Ier2 Gadd45gip1 Gcdh Junb Vps35 Orc6 4921524J17Rik 1700051O22Rik Dnaja2
ENSMUSG00000098534 Tent4b Gm15890 Got2 Enkd1 4933405L10Rik Vps4a Gm16208 Cfdp1 Adat1 Dynlrb2 Cmc2 Cenpn Atmin Klhl36 Gm18709 Gm20406 Banp Gm27011 Mvd Chmp1a Spata33 Taf5l Fsaf1 Gnpat
Egln1 Gm11168 Taf1d Tyk2 Dnm2 Zfp653 Gm16845 Gm49318 Zfp810 Anln Zbtb44 Robo3 Gm48127 Sorl1 Usp2 Ddx6 Etfa Imp3 Sin3a Tle3 ENSMUSG00000074256 Oaz2 Herc1 Lactb Rora
Gm10642 Gm37105 ENSMUSG00000096559 Lrrc1 ENSMUSG00000099094 Gm10634 Mthfsl 9330159M07Rik Gm26611 Gm47410 Plscr4 Atp1b3 Nphp3 Gm33054 Gm46999 Ip6k1 4930535L15Rik Usp4 Slc25a20 Nckipsd Nme6 ENSMUSG00000070282 Nbeal2 Tmem158 ENSMUSG00000110834
Rpgr Zfp182 Lonrf3 Enox2 Hprt1 ENSMUSG00000058932 Ids F8a Flna Atp6ap1 Klhl15 Msn Ftx Pgk1 Gm24622 Brwd3 Cenpi BC065397 Rnf128 Tmem164 ENSMUSG00000082423 Kantr Ctps2 Zrsr2 Hccs
Gm15246 Arfgef1 Ube2w Gm26418 Gm10222 Gm28439 Gm28438 Gm28644 Lman2l Snord89 Rnf149 Gm17767 Gm37760 Fam117b Cd28 ENSMUSG00000098850 Plekhm3 Kansl1l Gm37931 Cnot9 Usp37 Acsl3 Utp14b Htr2b Ptma
Pde6d Usp40 Arl4c Fam174a St8sia4 Serpinb2 Gm37084 Cdk18 Gm29629 Chi3l1 Tmem9 Cdc73 Rnf2 Axdnd1 Cop1 4930523C07Rik ENSMUSG00000104111 Ccdc181 Gm37982 Uhmk1 4930500M09Rik Olfml2b ENSMUSG00000089838 Mir7683 Opn3
Chml Akt3 Pycr2 ENSMUSG00000085563 ENSMUSG00000089429 Mtarc1 Flvcr1 ENSMUSG00000097845 Gm10516 Gm37055 Plxna2 ENSMUSG00000099208 Fbxo5 ENSMUSG00000111165 4930598N05Rik Gm48854 Heca ENSMUSG00000046463 Slc60a2b ENSMUSG00000097890 Foxo3 Scml4 Gm47388 ENSMUSG00000112332 Fam184a
Lims1 Ddit4 Gm17455 Pbld2 Sirt1 Gm7530 Arid5b Gm7594 Ccdc6 Bcr Gstt3 Gm20441 Slc19a1 Adarb1 Kiss1r R3hdm4 ENSMUSG00000095615 Klf16 Pip5k1c Hmg20b Slc41a2 Gm38575 Pwp1 Scyl2 1500026H17Rik
Amdhd1 Nr2c1 Galnt4 ENSMUSG00000111923 Zdhhc17 Slc35e3 ENSMUSG00000112716 Mir6412 Mbd6 ENSMUSG00000092593 Lrp1 Gm48815 Nab2 Zbtb39 Eif4enif1 ENSMUSG00000084310 Pold2 Ogdh Abca13 ENSMUSG00000085035 Tmem17 ENSMUSG00000092626 Ahsa2 1700030C12Rik Gm47279
Sptbn1 Asb3 Erlec1 Nprl3 Ppp2ca Il4 Slc22a5 Acsl6 Gm24198 Sap30l 2010001A14Rik Larp1 Pfas Borcs6 ENSMUSG00000072809 9130213A22Rik Aloxe3 Gm12309 Spag7 Pimreg Ube2g1 Wdr81 Prpf8 Slc43a2 Tlcd1
Spag5 Pigs Ksr1 C030013C21Rik Ccl9 ENSMUSG00000084666 Bcas3os2 Dhx40 Ankrd40 Rsad1 Dlx4 Gm11532 Gm11594 Ikzf3 Rab5c Ccdc43 Nsf Cd79b Bptf Gm11714 Prkca Abca8b Map2k6 Slc39a11 Nherf1
Armc7 Slc25a19 Chmp6 ENSMUSG00000043993 Faap100 Nploc4 Ccdc57 Ncoa1 Pfn4 Fam228b Hs1bp3 Rock2 Slc26a4 Prkar2b 5430401H09Rik Gm18726 9130015A21Rik Nubpl Trappc6b Gm527 Prpf39 Pole2 Gm47545 Mthfd1 Gm47525
ENSMUSG00000112096 Map3k9 ENSMUSG00000113303 Pcnx1 ENSMUSG00000064714 Dpf3 ENSMUSG00000088403 Zc3h14 Lyset Moap1 ENSMUSG00000088789 ENSMUSG00000098618 Zfp839 Coa8 Bag5 Mir203 ENSMUSG00000102535 Ighv1-42 Ighv1-63 ENSMUSG00000106599 Ncapg2 D430020J02Rik Sp4 Asb13 Calml3
Akr1e1 ENSMUSG00000094772 Gm28155 H2ac13 H2bc13 ENSMUSG00000105014 H2ac15 ENSMUSG00000105580 Carmil1 Sox4 Uqcrfs1 Tubb2a Gm47065 4930447K03Rik ENSMUSG00000088573 Fam50b Eci2 Gm48746 ENSMUSG00000114800 Txndc5 ENSMUSG00000114638 Gm47061 Tbc1d7 Sirt5 Gm47460
Tpmt Kdm1b Zfp169 ENSMUSG00000053181 Fam120a Nfil3 Tspan17 Nsd1 Mxd3 Cxcl14 Platr25 Mrpl36 Zfp72 Gm46430 Ell2 Gm31219 ENSMUSG00000114372 Mtx3 Gm47216 Hexb Htr1a Ncf2-rs Slc38a9 ENSMUSG00000114659 Snx18
Tmem267 3110070M22Rik Hmgcs1 Pdhb ENSMUSG00000114476 Thrb Nr1d2 Gm4939 Pofut4 Adk Gm23502 Comtd1 A430057M04Rik Gm32307 ENSMUSG00000093034 Ccdc66 Prkcd Gm49252 Tmem273 Gm49024 Ero1a Gm48949 Klhl33 Or5au1 ENSMUSG00000106481
ENSMUSG00000096030 Mir686 Slc7a8 Pabpn1 Thtpa 2410022M11Rik Zmym2 Gm49361 Zdhhc20 Dpysl2 Gm5464 Reep4 Cysltr2 Rb1 1700108F19Rik Mtrf1 Mycbp2 Scel Clybl Golph3 Ropn1l Gm49208 Rrm2b ENSMUSG00000115249 Gm49312
Zhx1 Gm29394 Fbxo32 Gm15943 Gm7708 ENSMUSG00000101167 Phf20l1 ENSMUSG00000116380 Slc33a2 Lrrc24 H1f0 Gm49544 Micall1 Ddx17 Josd1 Dnal4 Gm49412 Grap2 Zc3h7b Ttll12 ENSMUSG00000086424 1810021B22Rik Prickle1 Rapgef3os1 Gm49449
Pou6f1 Slc4a8 Fignl2 Zfp174 Pam16 Nmral1 Mgrn1 Usp7 Snn Spidr Snap29 Pi4ka Med15 A930003A15Rik ENSMUSG00000099233 Gm49598 Dgkg A230028O05Rik Gm32312 Tmem44 Ppp1r2 Pigz Gm49731 ENSMUSG00000096112 ENSMUSG00000116957
Ndufb4 Poglut1 Gm9968 Spice1 Bbx ENSMUSG00000022639 Arl13b Paxbp1 Mrps6 Slc5a3 Gm49711 Chaf1b Dyrk1a Arid1b Serac1 Gtf2h5 Dynlt1f Fndc1 Sod2 Unc93a Dll1 Chd1 Zfp677 Zfp995 Zfp943
Zfp942 6330415G19Rik Hcfc1r1 Thoc6 Rnps1 D330041H03Rik Lmf1 Pgap6 Axin1 Phf1 Gm49741 Gm49801 Zfp523 ENSMUSG00000117171 Brpf3 Gm49864 Gm26885 U2af1 Rrp1b Wiz Zfp763 Zfp563 Pfdn6 Wdr46 Ppt2
Gm20460 Prrc2a Gm17705 Vars2 Abcf1 ENSMUSG00000092240 ENSMUSG00000092317 ENSMUSG00000092556 Gm16172 Mrpl14 Tmem63b Gtpbp2 Cul9 Ndufa11 Vmac Nrtn Pja2 Ndufv2 Ddx11 Gm49938 ENSMUSG00000117315 Spast Slc30a6 Gm26124 Gm17315
Gm15978 ENSMUSG00000117414 Gm20939 ENSMUSG00000088480 Gm7400 ENSMUSG00000094334 Gm18763 Tpgs2 AW554918 Sft2d3 Gm22200 Pcdhgb2 Pcdhgc5 Hdac3 Rell2 Gm15336 Trim36 ENSMUSG00000103616 Gm49972 1700044K03Rik Gm37337 Gm22567 Ldlrad4 Gm17943 ENSMUSG00000088144
Smad2 Hdhd2 Gm50419 ENSMUSG00000117739 Gm16312 ENSMUSG00000097233 ENSMUSG00000117718 Rce1 Yif1a Dpf2 Gm42067 Snx15 Esrra Fads1 Stx3 Gm50348 Gm50277 Ptar1 Ermp1 Il33 Prkg1 Asah2 Sgms1 Sgms1os1 Rnls
ENSMUSG00000080678 Gm50239 Fgfbp3 Lcor Avpi1 Elovl3 Actr1a Calhm2 Gm19557 ENSMUSG00000118369 Gpam ENSMUSG00000118099 Eno4 Gm50440 Rab11fip2 ENSMUSG00000091378 Phyh ENSMUSG00000086430 Echdc3 ENSMUSG00000103570 Itga8 Gm37437 Mllt10 Gm13357 Spopl
Hnmt Il36g Nrarp Dpp7 C8g Fbxw5 Gpsm1 Vav2 Cercam Spout1 Phyhd1 Asb6 ENSMUSG00000050592 Dnm1 Naif1 Cdk9 Mir2861 Mir3960 Rabepk Phf19 Gm13448 Gm17893 Kynu Gm13551 Psmd14
Scn1a ENSMUSG00000085386 Erich2 Erich2os Tlk1 Itga6 Map3k20 Ube2e3 Ptprj ENSMUSG00000085471 ENSMUSG00000080873 Chrm4 ENSMUSG00000087018 Trim44 Nop10 Chst14 Chac1 Oip5os1 Rtf1 Mapkbp1 Vps39 Sqor Slc24a5 Slc27a2 Ncaph
Ttl Mrps26 4930473A02Rik Rnf24 Smox Zfp133-ps Dtd1 Slc24a3 ENSMUSG00000083014 Ralgapa2 Zfp442 Mir1953 Slc52a3 Tbc1d20 ENSMUSG00000089898 Ahcy ENSMUSG00000109877 Dynlrb1 Gss ENSMUSG00000085010 Edem2 Dsn1 Sack1d Sdc4 Sulf2
ENSMUSG00000085618 ENSMUSG00000088926 Snai1 Fabp5 Sirpb1b Hps3 Fndc3b Pld1 Zmat3 ENSMUSG00000085655 Zfp267 Intu D3Ertd751e Sclt1 Maml3 Gm20402 Ssr3 ENSMUSG00000048916 ENSMUSG00000103718 Trim59 B3galnt1 Mettl25b Isg20l2 Naxe Pmf1
Dpm3 Gatad2b Tdrkh ENSMUSG00000097515 Gm42463 Mir7013 Ctsk Gm43554 Gm42820 Ttf2 Sike1 Hipk1 Dclre1b Ap4b1 Gm43064 Rhoc Ahcyl1 Gm43233 Gstm4 Amigo1 Gpsm2 ENSMUSG00000105509 Snx7 Gm42664 Fnbp1l
Gm15399 Gm42970 Ppp3ca H2az1 ENSMUSG00000105676 Gbp2b Mcoln2 Gm16325 ENSMUSG00000105797 ENSMUSG00000106515 Gm24337 Decr1 Ripk2 Parail Gm25637 ENSMUSG00000087730 Kif24 Nudt2 Sigmar1 Ccin Melk Ncbp1 Tstd2 Nans Gm12507
Lpar1 Snx30 Rgs3 Atp6v1g1 Gm27046 Cntln Klhl9 Gm26566 Gm13286 ENSMUSG00000086074 ENSMUSG00000054351 ENSMUSG00000085710 Gm12801 Dynlt5 Acot11 ENSMUSG00000086683 Rlf Trit1 Yrdc 1110065P20Rik Tmem35b Phc2 Eya3 Mir7227 Zfp593
Stmn1 ENSMUSG00000092812 Man1c1 Srsf10 Cnr2 Eif4g3 ENSMUSG00000078519 Pla2g5 Casp9 Gm13230 Mfn2 Dffa ENSMUSG00000082140 Tnfrsf9 Gm23405 Zbtb48 Tnfrsf14 Tmem240 1500002C15Rik Acap3 Pusl1 Agrn ENSMUSG00000104891 Gm43728 Lmbr1
ENSMUSG00000097561 Gm43659 Gm50482 Ywhah Maea Add1 Mir7036b 4930478P22Rik Bloc1s4 Gm43701 Zcchc4 Slc30a9 Yipf7 Atp10d Tec Snora26 Dancr Gm43416 Tmem165 Hopx ENSMUSG00000087541 Cenpc1 ENSMUSG00000106282 Grsf1 Cnot6l
Gm17092 ENSMUSG00000097877 Lrrc8c Gm10359 Dipk1a Slc49a3 Pcgf3 Ankle2 ENSMUSG00000104970 Tpst2 Selplg Gm9936 Cox6a1 ENSMUSG00000107288 Wsb2 Gm30657 Plbd2 Ptpn11 Hectd4 Aldh2 Gm42879 Acad10 Brap Tctn1 P2rx4
Kdm2b Gm49027 Tmed2 Limk1 Gm43372 Tbl2 Agfg2 Pilrb2 Pvrig Zfp157 Sdk1 Zfp12 Bri3 Flt1 Slc7a1 Gm43332 Gm26738 Cped1 Gm37940 Ube2h 1700095J07Rik Copg2 ENSMUSG00000085321 Lrguk Agbl3
Ndufb2 Gm16272 Ephb6 Prr15 Vamp8 Wbp1 Gm44292 Anxa4 Gm44417 Iqsec1 Ppp4r2 Srgap3 Gm44081 Gm44079 Zfp248 Ankrd26 Adipor2 ENSMUSG00000108125 Gm44132 Clec4n Spsb2 Cracr2a Fkbp4 Gm10069 Gm19434
Plekha5 Ldhb Gm44428 Bhlhe41 Med21 Lilra6 Gm44881 Isoc2a Gm20715 Crxos Mypop Six5 Pinlyp Xrcc1 Erf Shkbp1 Fbxo17 Fam98c ENSMUSG00000099098 Wdr87 Zfp420 Zfp14 Rbm42 Gm45091 Zfp975
Rps11 Ntf5 Cyth2 Gm45444 Emp3 Akap13 Idh2 Pde8a 2900076A07Rik Mex3b Mesd Gm49493 Zfand6 Tmem135 Gab2 Relt Or52k2 Tpp1 Usp47 1110004F10Rik ENSMUSG00000087621 ENSMUSG00000084492 Gm44652 Ccp110 Plk1
ENSMUSG00000086942 Gm45141 Tlcd3b Eef1akmt2 Clrn3 Glrx3 Sigirr Cd151 Syt8 Cttn Ccl25 Zfp958 ENSMUSG00000109462 ENSMUSG00000085573 Arhgef7 Coprs Cln8 Agpat5 Ckap2 Slc25a15 1810012K16Rik Plpbp ENSMUSG00000091154 LOC139432820 Lrp13
Gm45245 Casp3 Primpol Neil3 Galnt7 Lpl Lpar2 Gatad2a Lrrc25 Rab3a Il12rb1 Klf2 Med26 Sin3b 1700092C02Rik Gypa Adgrl1 Prkaca Mri1 Gm50464 Fbxw9 A230103J11Rik Itfg1 Phkb Siah1a
Lpcat2 Bbs2 Herpud1 Cpne2 Zfp319 Gm45887 Nae1 Ca7 Ripor1 Ctcf Gm5914 Wdr59 Gcsh Plcg2 Dnaaf1 Hsdl1 Gm15684 Mir7687 Mthfsd Cyba Fanca Sprtn Exoc8 Ntpcr Irf2bp2
Mmp12 Gm47535 Endod1 Icam5 Mir1900 Gm47079 Slc44a2 Dock6 Elof1 Rp9 Bbs9 Gm16164 Herpud2 Gm29642 Eepd1 Gm31408 ENSMUSG00000106368 Gm38346 Gm26306 Ppp2r1b Sik2 Rab39a Skic8 Snupn ENSMUSG00000074284
Commd4 Scamp2 Ulk3 Islr2 Bbs4 Paqr5 Cln6 Gm48855 Dis3l Gm38111 Gm37879 ENSMUSG00000104432 Gm27255 Mns1 Arpp19 Leo1 ENSMUSG00000094179 Bcl2a1b Gm29094 Tmed3 Ppp2r3a Srprb Abhd14b Nicn1 Prss43
Ccrl2 Cmtm8 Gpd1l Rpsa Ano10 Abhd5 Gm47128 Tcaim Ccdc22 Gm36995 Plp2 Mir1198 Otc Atp6ap2 1810030O07Rik Gpr82 Ndufb11 Rbm10 Syn1 Wdr44 Ube2a Ndufa1 Rnf113a1 Zfp280c Plac1
Arhgef6 ENSMUSG00000105367 Atp11c Eola1 Cd99l2 Renbp Emd Gab3 Tbl1x Zfx Ophn1 Stard8 Med12 Hmgn5 Chm Tsr2 Fam120c A230072E10Rik Ubqln2 Rs1 Asb11 ENSMUSG00000101059 Ddx3y Lypla1 Gm37988
Mybl1 Gm15818 Lactb2 Rdh10 Phf3 Plekhb2 ENSMUSG00000087589 Il18r1 Nck2 Uxs1 Lrtm3 Gm8357 Inpp1 Rftn2 ENSMUSG00000097649 Tmem237 ENSMUSG00000097573 Cyp20a1 Abi2 Gm11588 Gm28497 Mir1928 Tmbim1 Tuba4a A630095N17Rik
ENSMUSG00000101328 Ackr3 Ilkap Gm28382 Hdac4 Mir149 Pam 1810006J02Rik Gm8080 Serpinb10 Ptpn4 Tmem177 Rab3gap1 Cxcr4 Dyrk3 Dstyk Lax1 Cacna1s Ascl5 Gm9687 ENSMUSG00000103238 Gm29282 Xpr1 ENSMUSG00000102964 ENSMUSG00000103325
Gm37529 Gm22357 Mettl18 Firrm Rcsd1 ENSMUSG00000103242 Uap1 Gm37748 Sh2d1b1 Gm37097 Gm37010 Igsf9 Or10aa3 Gm37519 Acbd3 Tmem63a Wdr26 Capn2 Disp1 Gm38358 Iars2 Gm37785 Rps6kc1 Vash2 Gm38161
Garin4 Pacc1 Nek2 Gm38037 Gm38036 Ginm1 B430219N15Rik Tab2 Gm48743 ENSMUSG00000112146 Gm15568 Shprh Taar4 Enpp1 Epb41l2 Gm47485 Tspyl4 Hdac2 Tube1 Fam229b ENSMUSG00000038491 ENSMUSG00000111131 Bend3 Gja1 Smpdl3a
Mcu ENSMUSG00000071280 Unc5b Ccar1 Specc1l Pofut2 Gm10941 Pttg1ip ENSMUSG00000084496 2610008E11Rik Plpp2 Gm25794 Tmem259 Abca7 Stk11 Mex3d Gm29093 Mknk2 Dot1l Lmnb2 Matk Gm16104 Gna11 Gm10778 Gm4924
Hcfc2 Gm37908 Cry1 Gnptab Gm32468 Mir1931 Fgd6 Vezt Gm49628 Eea1 Gm5176 Phlda1 Glipr1l3 Saxo6 Gm33677 Wif1 Kics2 Os9 Hsd17b6 Atp5f1b ENSMUSG00000111947 Gm9182 Pmel Gm11951 Ccdc117
Mrps24 Zmiz2 Tns3 Gm12034 Lgalsl Gm12037 ENSMUSG00000082576 Commd1 Commd1b Fam161a Papolg ENSMUSG00000084769 Gm12066 Bod1 Snrnp25 Mpg Mapk9 Mrnip Sqstm1 Ltc4s Col23a1 Nhp2 Septin8 Gm17334 Anxa6
Slc36a3os Faxdc2 Gemin5 2810021J22Rik Trim11 2310058D17Rik Zfp867 Nt5m Llgl1 B9d1 ENSMUSG00000060808 Prpsap2 Adora2b Trim16 Aurkb Cntrob Trappc1 Senp3 Tnfsf13os Chrnb1 Cldn7 Dvl2 Slc16a11 Med11 Mink1
4930544D05Rik ENSMUSG00000094154 Gm23226 Srr Smg6 Tlcd2 Glod4 Mrm3 Cpd Gm45027 Ssh2 Git1 Myo18a Nek8 Mir7653 Sarm1 ENSMUSG00000085941 Rnf135 Gm48490 Dusp14 Appbp2 Appbp2os Rnf43 Tspoap1 Dynll2
Vezf1 Msi2 C030037D09Rik Luc7l3 Col1a1 Ppp1r9b Scrn2 Osbpl7 ENSMUSG00000084936 Cisd3 Plxdc1 Zpbp2 Ormdl3 Odad4 Hcrt Stat5a Mlx Aarsd1 Fzd2 LOC115487808 Ern1 Smurf2 ENSMUSG00000099125 Gm11722 Cep112
Wipi1 Prkar1a ENSMUSG00000087259 1700092K14Rik Cd300e Caskin2 Sphkos St6galnac2 Engase Cbx8 Gaa 0610009L18Rik Mcrip1 Rac3 Gps1 Rfng Fasn Ogfod3 Hexd ENSMUSG00000112829 Itsn2 Gm3625 Rhob ENSMUSG00000042976 Wdr35
Hpcal1 ENSMUSG00000069755 3110053B16Rik Sh3yl1 Acp1 Bcap29 ENSMUSG00000113792 Lrrc72 Arl4a Arl4aos Dock4 Zfp277 Stxbp6 Fancm Gm47870 Klhdc2 Vcpkmt Pygl F730035M05Rik Gpr135 Pcnx4 Sgpp1 Plekhg3 Gm30025 Gm38355
Flvcr2 Angel1 Sel1l Gm48771 Gm20702 Gm45777 Otub2 Syne3 Slc25a29 ENSMUSG00000113478 Wdr20 Cdc42bpb Mark3 2810029C07Rik Pacs2 Ighv8-7 ENSMUSG00000106601 ENSMUSG00000096150 Itgb8 Net1 Gm47507 Gm48888 ENSMUSG00000088609 Edaradd Ero1b
Gpr137b AW209491 ENSMUSG00000113290 Nkapl H3c10 H2bc12 H2ac12 ENSMUSG00000104608 H3c8 H2bc7 H2ac7 ENSMUSG00000105924 H2bc6 ENSMUSG00000080741 Gm11338 Gmnn Serpinb6b Cdyl Gm29458 ENSMUSG00000114665 Ssr1 Gm5082 Gfod1 Cd83 Gm33195
Rnf144b Bicd2 Sfxn1 Zfp346 Txndc15 Macroh2a1 Fbxl21 Smad5 ENSMUSG00000098614 ENSMUSG00000098732 Gkap1 Dapk1 Gm3325 Zfp808 ENSMUSG00000096098 Gm47586 Ptdss1 Mterf3 Gm48894 D030007L05Rik Ndufs6 Pdcd6 Fam81b Jmy AW495222
Tbca Ccnb1 Kif2a Ercc8 Ndufaf2 Cdc20b Zbtb35 ENSMUSG00000114871 Flnb Pxk Kctd6 Top2b Dnajc9 Ap3m1 Rps24 Stimate Itih1 Nisch Gm17173 Styx Cnih1 Gm48933 Gch1 ENSMUSG00000021846 Homez
Zfhx2 Cbln3 Khnyn Zmym5 Zfp395 Dock5 Fhip2b Dmtn Xpo7 Sucla2 Esd Rubcnl Gm18147 Kctd4 ENSMUSG00000093684 Ndfip2 Gm31072 1700100I10Rik Pcca Fbxo4 Gm37743 Cplane1 Amacr Basp1 Myo10
Matn2 ENSMUSG00000115829 Gm34150 2310043O21Rik Gm49254 Gm49210 Ntaq1 Fam91a1 Washc5 Nsmce2 ENSMUSG00000116498 Pvt1 ENSMUSG00000098998 ENSMUSG00000098308 ENSMUSG00000099958 Gm28069 Mafa Nrbp2 Cyc1 Hsf1 Bop1 Zftraf1 Kifc2 Ppp1r16a Gpt
Arhgap39 Apol6 Pvalb Gtpbp1 Gm24204 Arfgap3 Mcat Nup50 Zbed4 Trabd Shank3 Rabl2 Rhebl1 Prpf40b Csrnp2 Nr4a1 Spryd3 ENSMUSG00000095834 Coro7 Gm15835 Cdip1 Carhsp1 Gm9961 Nde1 Abcc1
Ccdc116 Ydjc ENSMUSG00000096434 Klhl22 Dgcr2 Gm20518 Dgcr6 Zdhhc8 Txnrd2 Gnb1l Rtl10 Iglv3 Fam131a St6gal1 BC106179 Atp13a4 Gm26569 Xxylt1 ENSMUSG00000116617 Pak2 Snx4 Slc12a8 Gm23518 1600019K03Rik Gm49728
Gm10913 Csta3 Lrrc58 Cd200r1 Abhd10 ENSMUSG00000087066 Gm29686 Gm22422 Cldnd1 Crybg3 ENSMUSG00000116536 Sod1 4931406G06Rik ENSMUSG00000085337 Donson Gm10785 Itsn1 Cbr3 Pigp Ttc3 Ets2 Brwd1 ENSMUSG00000117289 Hmgn1 Snx9
Tulp4 Dynlt1b Paqr4 Pdpk1 Meiob Unkl Ccdc78 Gm50007 Fance Fkbp5 Mtch1 Rnf8 ENSMUSG00000098374 ENSMUSG00000117376 Glo1 Gm50252 ENSMUSG00000013562 Brd4 Gm26549 Akap8l Marchf2 H2-Oa Ehmt2 Neu1 Hspa1b

Transcription factor: Stat1 (signal transducer and activator of transcription 1)
